# tooth mineralization (GO:0034505)

Organism: Mus musculus
Source: miEAA, GO Annotations indirect mature

microRNAs (6):
mmu-miR-155-5p mmu-miR-5101 mmu-miR-223-3p mmu-let-7e-5p mmu-miR-29a-3p mmu-miR-29b-3p
